neurodevelopmental disorder with language delay and seizures
Rattus norvegicus, Alliance of Genome Resources disease annotations

An autosomal recessive intellectual developmental disorder characterized by early-onset seizures and global developmental delay with intellectual disability and speech delay that has material basis in homozygous or compound heterozygous mutation in the TIAM1 gene on chromosome 21q22.

Identifier: DOID:0070444
Synonyms: NEDLDS; TIAM1-RELATED CONDITION
Parent terms: is a autosomal recessive intellectual developmental disorder; is a epilepsy; is a Language Development Disorders
Evidence codes: IEA electronic annotation

Associated genes (2):
- Tiam1 (TIAM Rac1 associated GEF 1): implicated via orthology, IEA based on TIAM1 (Hsa), sif (Dme)
- Tiam2 (TIAM Rac1 associated GEF 2): implicated via orthology, IEA based on sif (Dme)
